Organism: Homo sapiens
Source: Enrichr library Rummagene kinases
Set type: gene sets mined from supplementary tables of open-access papers
Resource: https://rummagene.com/

Genes (53):
- PPP1R26 (protein phosphatase 1 regulatory subunit 26)
- TRIM45 (tripartite motif containing 45)
- RPL38 (ribosomal protein L38)
- FASTK (Fas activated serine/threonine kinase)
- GABRR2 (gamma-aminobutyric acid type A receptor subunit rho2)
- MTARC2 (mitochondrial amidoxime reducing component 2)
- SCML2 (Scm polycomb group protein like 2)
- PRCP (prolylcarboxypeptidase)
- STARD8 (StAR related lipid transfer domain containing 8)
- OXSM (3-oxoacyl-ACP synthase, mitochondrial)
- NIT2 (nitrilase family member 2)
- PVR (PVR cell adhesion molecule)
- LLGL1 (LLGL scribble cell polarity complex component 1)
- RAB3IL1 (RAB3A interacting protein like 1)
- LRRC14 (leucine rich repeat containing 14)
- ST3GAL4 (ST3 beta-galactoside alpha-2,3-sialyltransferase 4)
- YJU2B (YJU2 splicing factor homolog B)
- TBX5 (T-box transcription factor 5)
- TRPM6 (transient receptor potential cation channel subfamily M member 6)
- OR2H2 (olfactory receptor family 2 subfamily H member 2)
- ARMC6 (armadillo repeat containing 6)
- WNT10B (Wnt family member 10B)
- AQP6 (aquaporin 6)
- KLK1 (kallikrein 1)
- KRT33A (keratin 33A)
- MAP3K10 (mitogen-activated protein kinase kinase kinase 10)
- EMID1 (EMI domain containing 1)
- NTRK3 (neurotrophic receptor tyrosine kinase 3)
- SUPV3L1 (Suv3 like RNA helicase)
- ITPKC (inositol-trisphosphate 3-kinase C)
- PCDH12 (protocadherin 12)
- TIMELESS (timeless circadian regulator)
- INPP5E (inositol polyphosphate-5-phosphatase E)
- PPIG (peptidylprolyl isomerase G)
- CDX1 (caudal type homeobox 1)
- RIN1 (Ras and Rab interactor 1)
- AVPI1 (arginine vasopressin induced 1)
- PBX2 (PBX homeobox 2)
- HSPB6 (heat shock protein family B (small) member 6)
- WDR70 (WD repeat domain 70)
- HMGXB3 (HMG-box containing 3)
- PLEK2 (pleckstrin 2)
- TYW2 (tRNA wybutosine-synthesizing protein 2)
- THRA (thyroid hormone receptor alpha)
- STEEP1 (STING1 ER exit protein 1)
- POFUT1 (protein O-fucosyltransferase 1)
- FXYD2 (FXYD domain containing ion transport regulator 2)
- GALT (galactose-1-phosphate uridylyltransferase)
- EEIG1 (estrogen-induced osteoclastogenesis regulator 1)
- RPS11 (ribosomal protein S11)
- SLAMF8 (SLAM family member 8)
- BEST1 (bestrophin 1)
- TUB (TUB bipartite transcription factor)

Gene set: PMC6610624-41598 2019 45989 MOESM4 ESM.xlsx-CD14 Purple-AATK AATK
Study: PMC6610624
